Organism: Caenorhabditis elegans
Source: WormBase anatomy annotations

Genes expressed here (5):
- egl-18 (Putative transcription factor egl-18): WBPaper00004833
- elt-6 (Transcription factor elt-6): WBPaper00040986; WBPaper00004833
- hcp-3 (Histone H3-like centromeric protein hcp-3): uncertain, WBPaper00005281
- hlh-2 (Helix-loop-helix protein hlh-2): WBPaper00002826
- nhr-2 (Nuclear hormone receptor family member nhr-2): uncertain, WBPaper00002779

Genes expressed here: WBPaper00040986 (26):
- lin-26 (Transcription factor lin-26)
- sma-9 (Transcription factor sma-9)
- attf-2 (AT hook Transcription Factor family)
- fkh-4 (Forkhead box protein fkh-4)
- lin-13 (Zinc finger protein lin-13)
- madf-10 (MADF domain-containing protein)
- cdc-5L (Cell division cycle 5-like protein)
- nhr-171 (Nuclear receptor domain-containing protein)
- R144.3 (C2H2-type domain-containing protein)
- ceh-21 (Homeobox protein ceh-21)
- ceh-41 (Homeobox domain-containing protein)
- glp-1 (glp-1/Notch intracellular domain)
- sup-37 (C2H2-type domain-containing protein)
- dpl-1 (Transcription factor dpl-1)
- nhr-25 (Nuclear hormone receptor family member nhr-25)
- C50F7.5 (Basic proline-rich protein)
- T22C8.3 (C2H2-type domain-containing protein)
- tbx-8 (T-box transcription factor tbx-8)
- nfyb-1 (Nuclear transcription factor Y subunit nfyb-1)
- saeg-2 (Suppressor of activated egl-4 protein 2)
- dhhc-10 (Palmitoyltransferase)
- C25D7.10 (TPT domain-containing protein)
- ceh-43 (Homeobox domain-containing protein;Homeobox protein ceh-43)
- rbm-26 (C3H1-type domain-containing protein;RRM domain-containing protein)
- swsn-7 (ARID domain-containing protein;SWI/SNF chromatin remodeling complex subunit swsn-7)
- nhr-49 (NR LBD domain-containing protein;Nuclear hormone receptor family member nhr-49)

Structure: ABarppppa
embryonic cell
Identifier: WBbt:0006300
Parent terms: is a embryonic cell
